Organism: Mus musculus
Source: miEAA, miRWalk GO mature

microRNAs (6):
- mmu-miR-301b-3p
- mmu-miR-26a-5p
- mmu-miR-324-3p
- mmu-miR-223-3p
- mmu-miR-19b-3p
- mmu-miR-124-3p

microRNA set: GO0010867 positive regulation of triglyceride biosynthetic process
